Relations of Homo sapiens SLC25A51 in curated interaction databases, through Pathway Commons

SLC25A51 interacts with ABCB7 (BioGRID) [PMID 32877691]; ACAD9 (BioGRID) [PMID 32877691]; ACADVL (BioGRID) [PMID 32877691]; ACOT2 (BioGRID) [PMID 32877691]; AFG3L2 (BioGRID) [PMID 32877691]; AIFM1 (BioGRID) [PMID 32877691]; AK2 (BioGRID) [PMID 32877691]; AKAP1 (BioGRID) [PMID 32877691]; APOOL (BioGRID) [PMID 32877691]; ARK2N (BioGRID) [PMID 32877691]; ATAD3A (BioGRID) [PMID 32877691]; ATAD3B (BioGRID) [PMID 32877691]; ATXN1 (IntAct/BioGRID) [PMID 23275563]; BOLA1 (BioGRID) [PMID 27499296]; BSCL2 (BioGRID) [PMID 33961781]; BTNL3 (IntAct/BioGRID) [PMID 28514442]; CAV1 (BioGRID) [PMID 32877691]; CD27 (IntAct/BioGRID) [PMID 26186194, 28514442, 33961781]; CDC20 (BioGRID) [PMID 32877691]; CDCA3 (BioGRID) [PMID 32877691]; CHCHD3 (BioGRID) [PMID 32877691]; CHCHD6 (BioGRID) [PMID 32877691]; CKMT1A (BioGRID) [PMID 32877691]; CKMT1B (BioGRID) [PMID 32877691]; CLPB (BioGRID) [PMID 32877691].
SLC25A51 interacts with COA7 (BioGRID) [PMID 32877691]; COX15 (BioGRID) [PMID 32877691]; COX4I1 (BioGRID) [PMID 32877691]; COX5A (BioGRID) [PMID 32877691]; COX6A1 (BioGRID) [PMID 32877691]; COX6B1 (BioGRID) [PMID 32877691]; COX6C (BioGRID) [PMID 32877691]; COX7C (BioGRID) [PMID 32877691]; CPOX (BioGRID) [PMID 32877691]; CTLA4 (BioGRID) [PMID 33961781]; DAP3 (BioGRID) [PMID 32877691]; DDX39A (BioGRID) [PMID 32393512]; DHCR7 (BioGRID) [PMID 32877691]; DLST (BioGRID) [PMID 32877691]; DNAJA2 (BioGRID) [PMID 32877691]; DNAJC11 (BioGRID) [PMID 32877691]; ECHS1 (BioGRID) [PMID 32877691]; ECSIT (BioGRID) [PMID 32877691]; ENDOG (BioGRID) [PMID 32877691]; EVA1B (BioGRID) [PMID 33961781]; FAM162A (BioGRID) [PMID 32877691]; FAM234A (BioGRID) [PMID 33961781]; FAM234B (IntAct/BioGRID) [PMID 28514442, 33961781]; FKBP4 (BioGRID) [PMID 32877691]; FKBP8 (BioGRID) [PMID 32877691].
SLC25A51 interacts with FMC1 (BioGRID) [PMID 27499296]; GPD2 (BioGRID) [PMID 32877691]; HADHA (BioGRID) [PMID 32877691]; HAX1 (BioGRID) [PMID 32877691]; HCCS (BioGRID) [PMID 32877691]; HCST (BioGRID) [PMID 33961781]; HIGD2A (BioGRID) [PMID 32877691]; HNF4A (BIND) [PMID 14988562]; IMMT (BioGRID) [PMID 32877691]; KCNC4 (IntAct/BioGRID) [PMID 28514442, 33961781]; LACTB (BioGRID) [PMID 32877691]; LDLRAD1 (BioGRID) [PMID 33961781]; LETM1 (BioGRID) [PMID 32877691]; LGALS3BP (BioGRID) [PMID 32877691]; LMF2 (BioGRID) [PMID 32877691]; MAVS (BioGRID) [PMID 32877691]; MICU1 (BioGRID) [PMID 32877691]; MICU2 (BioGRID) [PMID 32877691]; MRAP2 (IntAct/BioGRID) [PMID 28514442, 33961781]; MRPL44 (BioGRID) [PMID 32877691]; MRPS2 (BioGRID) [PMID 32877691]; MRPS22 (BioGRID) [PMID 32877691]; MRPS24 (BioGRID) [PMID 32877691]; MRPS27 (BioGRID) [PMID 32877691]; MRPS31 (BioGRID) [PMID 32877691].
SLC25A51 interacts with MRPS34 (BioGRID) [PMID 32877691]; MRPS35 (BioGRID) [PMID 32877691]; MRPS5 (BioGRID) [PMID 32877691]; MRPS9 (BioGRID) [PMID 32877691]; MT-CO2 (BioGRID) [PMID 32877691]; MTX2 (BioGRID) [PMID 32877691]; NDC1 (BioGRID) [PMID 32877691]; NDUFA12 (BioGRID) [PMID 32877691]; NDUFA5 (BioGRID) [PMID 32877691]; NDUFA6 (BioGRID) [PMID 32877691]; NDUFA7 (BioGRID) [PMID 32877691]; NDUFA8 (BioGRID) [PMID 32877691]; NDUFAF1 (BioGRID) [PMID 32877691]; NDUFAF4 (BioGRID) [PMID 32877691]; NDUFB10 (BioGRID) [PMID 32877691]; NDUFB11 (BioGRID) [PMID 32877691]; NDUFB5 (BioGRID) [PMID 32877691]; NDUFS1 (BioGRID) [PMID 32877691]; NDUFS2 (BioGRID) [PMID 32877691]; NDUFS3 (BioGRID) [PMID 32877691]; NDUFS4 (BioGRID) [PMID 32877691]; NDUFS5 (BioGRID) [PMID 32877691]; NDUFS6 (BioGRID) [PMID 32877691]; NDUFS7 (BioGRID) [PMID 32877691]; NDUFS8 (BioGRID) [PMID 32877691].
SLC25A51 interacts with NDUFV1 (BioGRID) [PMID 32877691]; NDUFV3 (BioGRID) [PMID 32877691]; NEFL (BioGRID) [PMID 32877691]; OCIAD1 (BioGRID) [PMID 32877691]; OCIAD2 (BioGRID) [PMID 32877691]; OGDH (BioGRID) [PMID 32877691]; OMA1 (BioGRID) [PMID 32877691]; OPA1 (BioGRID) [PMID 32877691]; OXA1L (BioGRID) [PMID 32877691]; PAM16 (BioGRID) [PMID 32877691]; PARL (BioGRID) [PMID 32877691]; PCOLCE2 (BioGRID) [PMID 33961781]; PEX19 (BioGRID) [PMID 32877691]; PHB1 (BioGRID) [PMID 32877691]; PHB2 (BioGRID) [PMID 32877691]; PTAR1 (BioGRID) [PMID 32877691]; PTCD3 (BioGRID) [PMID 32877691]; PTPMT1 (BioGRID) [PMID 32877691]; RUSF1 (BioGRID) [PMID 33961781]; SAMM50 (BioGRID) [PMID 32877691]; SCN2B (IntAct/BioGRID) [PMID 26186194, 28514442, 33961781]; SCO1 (BioGRID) [PMID 32877691]; SCO2 (BioGRID) [PMID 32877691]; SLC22A4 (BioGRID) [PMID 33961781]; SLC22A9 (IntAct/BioGRID) [PMID 28514442, 33961781].
SLC25A51 interacts with SLC25A12 (BioGRID) [PMID 32877691]; SLC25A25 (BioGRID) [PMID 32877691]; SLC2A1 (BioGRID) [PMID 32877691]; SLC2A12 (IntAct/BioGRID) [PMID 28514442, 33961781]; SLC30A9 (BioGRID) [PMID 32877691]; SLC39A12 (IntAct/BioGRID) [PMID 28514442, 33961781]; SLC39A14 (BioGRID) [PMID 32877691]; SLC39A5 (IntAct/BioGRID) [PMID 28514442, 33961781]; SMIM12 (BioGRID) [PMID 32877691]; STOM (BioGRID) [PMID 32877691]; STOML2 (BioGRID) [PMID 32877691]; TIMM13 (BioGRID) [PMID 32877691]; TIMM29 (BioGRID) [PMID 32877691]; TIMM44 (BioGRID) [PMID 32877691]; TIMMDC1 (BioGRID) [PMID 32877691]; TM9SF3 (BioGRID) [PMID 32877691]; TMEM126B (BioGRID) [PMID 32877691]; TOMM70 (BioGRID) [PMID 32877691]; TRABD (BioGRID) [PMID 32877691]; TRIAP1 (BioGRID) [PMID 32877691]; TTC19 (BioGRID) [PMID 32877691]; TXNL1 (BioGRID) [PMID 32877691]; UBAC2 (BioGRID) [PMID 32877691]; UQCC6 (BioGRID) [PMID 32877691]; UQCRFS1 (BioGRID) [PMID 32877691].
SLC25A51 interacts with USP30 (BioGRID) [PMID 32877691]; YME1L1 (BioGRID) [PMID 32877691].